# L-glutamine catabolic process

Organism: Pseudomonas aeruginosa PAO1
Source: Gene Ontology annotations
Aspect: biological process
Evidence codes: IBA biological aspect of ancestor

The chemical reactions and pathways resulting in the breakdown of L-glutamine.

Genes annotated directly (1):
- PA1638 (glutaminase): involved in, IBA

Identifier: GO:0006543
Synonyms: glutamine breakdown; glutamine catabolism; glutamine degradation
Parent terms: is a L-glutamine metabolic process; is a amino acid catabolic process; is a proteinogenic amino acid catabolic process
